negative regulation of cell cycle
Danio rerio, Gene Ontology annotations

Any process that stops, prevents or reduces the rate or extent of progression through the cell cycle.

Identifier: GO:0045786
Synonyms: down regulation of progression through cell cycle; down-regulation of progression through cell cycle; downregulation of progression through cell cycle; negative regulation of cell cycle progression; negative regulation of progression through cell cycle
Parent terms: is a negative regulation of cellular process; is a regulation of cell cycle
Regulates: negatively regulates cell cycle
Child terms with annotated genes: negative regulation of cell cycle process (74); negative regulation of mitotic cell cycle (54); negative regulation of meiotic cell cycle (8)
Aspect: biological process
Evidence codes: IBA biological aspect of ancestor; IEA electronic annotation; IMP mutant phenotype

Genes annotated directly (6):
- tp53 (tumor protein p53): acts upstream of or within, IMP PMID:16322560
- tp53bp2b (tumor protein p53 binding protein, 2b): involved in, IEA
- ppp1r13ba (protein phosphatase 1, regulatory subunit 13Ba): involved in, IEA
- nupr1b (nuclear protein 1b): involved in, IBA
- ppp1r13bb (protein phosphatase 1, regulatory subunit 13Bb): involved in, IEA
- rnf167 (ring finger protein 167): involved in, IBA

Further genes annotated to more specific terms (79):
- mrnip (MRN complex interacting protein)
- gabrr1 (gamma-aminobutyric acid type A receptor subunit rho1)
- myo16 (myosin XVI)
- babam1 (BRISC and BRCA1 A complex member 1)
- dlg1a (discs large MAGUK scaffold protein 1a)
- kat2b (lysine acetyltransferase 2B)
- timeless (timeless circadian clock)
- cdt1 (chromatin licensing and DNA replication factor 1)
- sycp1 (synaptonemal complex protein 1)
- usp28 (ubiquitin specific peptidase 28)
- abraxas1 (abraxas 1, BRCA1 A complex subunit)
- atm (ATM serine/threonine kinase)
- aven (apoptosis and caspase activation inhibitor)
- bub1ba (BUB1 mitotic checkpoint serine/threonine kinase Ba)
- nabp1a (nucleic acid binding protein 1a)
- e2f8 (E2F transcription factor 8)
- zwilch (zwilch kinetochore protein)
- fbxo43 (F-box protein 43)
- bub1bb (BUB1 mitotic checkpoint serine/threonine kinase Bb)
- hormad1 (HORMA domain containing 1)
- ccnf (cyclin F)
- kntc1 (kinetochore associated 1)
- ccnd1 (cyclin D1)
- gpr132a (G protein-coupled receptor 132a)
- brinp2 (BMP/retinoic acid inducible neural specific 2)
- znf830 (zinc finger protein 830)
- trpv6 (transient receptor potential cation channel, subfamily V, member 6)
- fbxo5 (F-box protein 5)
- dlg1b (discs large MAGUK scaffold protein 1b)
- topbp1 (DNA topoisomerase II binding protein 1)
- rhno1 (RAD9-HUS1-RAD1 interacting nuclear orphan 1)
- chek2 (checkpoint kinase 2)
- chfr (checkpoint with forkhead and ring finger domains, E3 ubiquitin protein ligase)
- mdc1 (mediator of DNA damage checkpoint 1)
- ttk (ttk protein kinase)
- pdik1l (PDLIM1 interacting kinase 1 like)
- gpr132b (G protein-coupled receptor 132b)
- miip (migration and invasion inhibitory protein)
- waca (WW domain containing adaptor with coiled-coil a)
- ufl1 (UFM1-specific ligase 1)
- wee1 (WEE1 G2 checkpoint kinase)
- ints3 (integrator complex subunit 3)
- mre11a (MRE11 homolog A, double strand break repair nuclease)
- nabp2 (nucleic acid binding protein 2)
- mus81 (MUS81 structure-specific endonuclease subunit)
- e2f7 (E2F transcription factor 7)
- nbn (nibrin)
- scrib (scribble planar cell polarity protein)
- c1ql4l (complement component 1, q subcomponent-like 4 like)
- brinp3b (BMP/retinoic acid inducible neural specific 3b)
- atr (ATR checkpoint kinase)
- aurkb (aurora kinase B)
- rad9b (RAD9 checkpoint clamp component B)
- dtl (denticleless E3 ubiquitin protein ligase adapter)
- tp53bp1 (tumor protein p53 binding protein, 1)
- rad9a (RAD9 checkpoint clamp component A)
- chek1 (checkpoint kinase 1)
- trip13 (thyroid hormone receptor interactor 13)
- bub1 (BUB1 mitotic checkpoint serine/threonine kinase)
- ticrr (TopBP1-interacting, checkpoint, and replication regulator)
- nme6 (NME/NM23 nucleoside diphosphate kinase 6)
- tipin (timeless interacting protein)
- chmp4bb (charged multivesicular body protein 4Bb)
- spdl1 (spindle apparatus coiled-coil protein 1)
- gper1 (G protein-coupled estrogen receptor 1)
- cbln5
- haspin (histone H3 associated protein kinase)
- cdkn2d (cyclin dependent kinase inhibitor 2D)
- cep63 (centrosomal protein 63)
- tex14 (testis expressed 14, intercellular bridge forming factor)
- saxo6 (stabilizer of axonemal microtubules 6)
- znf207a (zinc finger protein 207, a)
- rad17 (RAD17 checkpoint clamp loader component)
- znf207b (zinc finger protein 207, b)
- kank2 (KN motif and ankyrin repeat domains 2)
- eif2ak4 (eukaryotic translation initiation factor 2 alpha kinase 4)
- cdkn1ba (cyclin dependent kinase inhibitor 1Ba)
- atrip (ATR interacting protein)
- babam2 (BRISC and BRCA1 A complex member 2)
